ether hydrolase activity
Escherichia coli K-12, Gene Ontology annotations

Catalysis of the hydrolysis of an ether bond, -O-.

Identifier: GO:0016803
Parent terms: is a hydrolase activity, acting on ether bonds
Child terms with annotated genes: leukotriene-A4 hydrolase activity (1)
Aspect: molecular function
Evidence codes: IBA biological aspect of ancestor; IDA direct assay

Genes annotated directly (2):
- paaZ (fused 3-oxo-5,6-dehydrosuberyl-CoA semialdehyde dehydrogenase and oxepin-CoA hydrolase): enables, IDA PMID:21296885
- murQ (N-acetylmuramic acid 6-phosphate etherase): enables, IDA PMID:18837509; IBA

Further genes annotated to more specific terms (1):
entB
